histone H3K9 trimethyltransferase activity (GO:0140949)
Homo sapiens, miEAA, GO Annotations indirect mature

microRNAs (23):
- hsa-let-7c-5p
- hsa-miR-1260b
- hsa-miR-1296-5p
- hsa-miR-152-3p
- hsa-miR-2909
- hsa-miR-296-3p
- hsa-miR-29a-3p
- hsa-miR-324-3p
- hsa-miR-3689d
- hsa-miR-4286
- hsa-miR-4434
- hsa-miR-4443
- hsa-miR-4512
- hsa-miR-4516
- hsa-miR-4531
- hsa-miR-5703
- hsa-miR-6134
- hsa-miR-6515-5p
- hsa-miR-6851-5p
- hsa-miR-6880-5p
- hsa-miR-6895-5p
- hsa-miR-7160-3p
- hsa-miR-92a-3p
